# bronchiolitis

Organism: Mus musculus
Source: Mouse Genome Informatics, Mammalian Phenotype annotations of single-gene genotypes

local accumulation of fluid, plasma proteins, and leukocytes in the noncartilaginous conducting airways of the lungs found terminal to the bronchi

Genes whose perturbation gives this phenotype (7):
- Myd88 (myeloid differentiation primary response gene 88): Myd88<tm1Aki>/Myd88<tm1Aki> PMID:19079579
- Ccr5 (C-C motif chemokine receptor 5): Ccr5<tm1Kuz>/Ccr5<tm1Kuz> PMID:19079579
- Ccr1 (C-C motif chemokine receptor 1): Ccr1<tm1Gao>/Ccr1<tm1Gao> PMID:19079579
- Copa (coatomer protein complex subunit alpha): Copa<tm1.1Shum>/Copa<+> PMID:32198142
- Stat1 (signal transducer and activator of transcription 1): Stat1<tm1Rds>/Stat1<tm1Rds> PMID:20386712
- Ccr2 (C-C motif chemokine receptor 2): Ccr2<tm1Mae>/Ccr2<tm1Mae> PMID:19079579
- Trex1 (three prime repair exonuclease 1): Trex1<tm1.1Fwpe>/Trex1<tm1.1Fwpe> PMID:25848017

Identifier: MP:0031054
Synonyms: bronchiolar inflammation
Parent terms: is a lung inflammation
